# GO0006996 organelle organization

Organism: Homo sapiens
Source: miEAA, miRWalk GO mature

microRNAs (22):
hsa-miR-192-5p hsa-miR-17-5p hsa-miR-106b-5p hsa-miR-1-3p hsa-miR-320c hsa-miR-26b-5p hsa-miR-21-5p hsa-miR-7-5p hsa-miR-197-3p hsa-miR-34a-5p hsa-miR-92b-3p hsa-miR-320a-3p hsa-miR-222-3p hsa-let-7a-5p hsa-miR-636 hsa-miR-183-5p hsa-miR-375-3p hsa-miR-877-5p hsa-miR-10a-5p hsa-let-7c-5p hsa-miR-24-3p hsa-miR-215-5p
